Organism: Mus musculus
Source: Enrichr library Allen Brain Atlas
Set type: genes expressed above or below the brain average in a brain structure
Resource: http://www.brain-map.org/

Up-regulated or higher (301):
Abcc12, Dcc, Aen, Agk, Ahnak, Akr1b1, Aldh1a1, Aldh1l1, Angptl3, Ankrd34b, Anxa1, Ap2m1, Apba1, Arl10, Arrdc1, Arsj, Asf1a, Atg7, Atic, Atp6v1g1, Awat2, Bbs4, Bcs1l, Bend5, Bnc2,
Bnip2, Bpifb6, Bud23, C11ORF74, C11ORF86, C12ORF5, C14ORF39, C17ORF62, C1ql2, C8ORF76, Cacna2d2, Cadm2, Cadps2, Calcr, Capza1, Carmil3, Cast, Ccdc63, Cd247, Cdc42ep5, Cdc6, Cdh8, Cds2, Cftr, Chaf1b,
Chrm5, Chrna1, Chrna3, Chrna4, Chrna5, Chrnb3, Chtf18, Clec4d, Clgn, Clybl, Cmbl, Cntnap4, Commd8, Cpne1, Crybb2, CSHL1, Ctnna1, Cyb561d2, Cyp11a1, CYP2F1, Dclre1c, Ddc, Decr1, Dennd1b, Dhrs1,
Dlk1, Dnpep, Dntt, Dppa5a, Drd2, Dynlt5, Ech1, Eddm3b, Edn3, Eef1e1, Efcab5, EIF2S3, Elovl6, Eml2, En1, Erap1, Etfdh, F2r, Fabp5, Fah, Fam149a, Fam184a, Fbxl4, Fbxw10, Fcgrt,
Fchsd1, Fcrl5, Fgf13, Fgf3, Fgl2, Fnip2, Foxa1, Fpgs, Frmd4b, Fscn3, Gabrp, Gbf1, Gch1, Gfra1, Ghsr, Gltpd2, Golt1b, Gpr158, Gpr65, Gpsm1, Grb10, Gsdme, Gsta3, Gsto1, Gucy2c,
Haus6, Hgd, Hmgcs2, Hsdl1, Hsf2bp, Icam4, Ifitm3, Igsf10, Il13ra1, Il22ra1, Il2rg, Il31ra, Ino80c, Iqcj, Isg20, Isl2, Kank4, Kcnd3, Kcnk5, Kcns3, Kif3a, Klhl1, L1cam, Lair1, Lbh,
Ldhc, Ldoc1, Lep, Letmd1, Lix1, LOC102723903, Lrrc3b, Lrrc55, Lrrc69, Lsm5, Lss, Mageb16, Mageh1, Maoa, Mboat1, Mgp, Mif, Mogs, Mpo, Pip, Mustn1, Nanos3, Nipsnap3a, Nkain4, Nkg7,
Nrip3, Ntf3, Ntn1, Ntsr1, Nudcd2, Nupr1, Or4d5, Or4q3, Or51b6, Osbpl11, P2rx3, Palmd, Panx1, Pappa, Parm1, Pax5, Pbx3, Pbxip1, Pcdha2, Pdcd1, Phtf2, Pla1a, Plcxd2, Plpp5, Plxna1,
Pms1, Pnpo, Ppih, Ppp3r2, Prdx2, Ptar1, Ptger2, Ptpru, Pttg1, Pxmp2, Pxmp4, Qprt, Rbm17, Rbms3, Ret, Rida, Rimklb, Ripk3, Rit1, Rnf135, Rraga, Rreb1, Sc5d, Scgb3a1, Scn7a,
Scn9a, Sdc2, Sema6d, Setd4, Sfxn1, Shc1, Shcbp1, Shd, Slain2, Slc10a1, Slc10a4, Slc13a1, Slc17a2, Slc18a2, Slc1a4, Slc46a2, Slc4a9, Slc6a16, Slc6a3, SLCO1B3, Slitrk4, Sncaip, Sncg, Snu13, Sox21,
Spag1, Spats2l, Spem1, Spn, Spopl, Spsb2, Srp14, Surf2, Sv2c, Syt17, Taar5, Tacr3, Taf4b, Tfpi, Thbs1, Timcc, Tle2, Tmem132c, Tmem38b, Tmprss3, Tnfrsf17, Tnfsf14, Tnn, Tor1aip2, Trim39,
Trim7, Trp53i13, Trpc6, Tspan6, Ttc12, Ttc23l, Ttf2, Ucp1, Ugt2a3, Vamp2, Vars1, Vash2, Vat1, Vill, Vit, Vmo1, Vwc2l, Vwce, Wasf3, Wdr25, Zbtb41, Zdhhc2, Zfp618, ZNF275, ZNF395,
ZNF707

Down-regulated or lower (300):
Abtb1, Acap3, Acvr2a, Adora1, Adra1a, Adra2b, Adrm1, Amigo3, Amt, Ankmy2, Ankrd35, Ar, Arid5a, Arl16, Asxl3, Atf5, Atp10a, Axin2, Baiap2, Bsnd, C10ORF128, C11ORF68, C20ORF194, C4ORF17, C7ORF25,
C8ORF46, C9ORF131, Ca11, Capg, Ccdc121, Ccdc57, Cd72, Cdc26, Cenph, Cep57, Cfap52, Chst15, Chst8, Cklf, Clcnka, Clec4g, Cnot8, Cntn3, Cntnap3, Coch, Cog4, Col27a1, Cpa3, Crim1, Crtam,
Cspp1, Ctsg, Ctu1, Cuedc1, Cyb5r2, Cyld, Dars2, Dbx2, DEFB116, Dgkd, Hrh2, Dhx29, Disp3, Dlg5, Dnmt1, Dsc2, Dsg2, Dtna, Dtwd1, Dusp18, Echdc2, Eef2kmt, Efhb, Efhc1, Hlf,
Erbin, Exoc5, Exoc8, F7, Fabp6, Fam107a, Fam81a, Farp1, Fbxo16, Fbxo42, Fbxw7, FCGR1A, Fem1c, Fibcd1, Fjx1, Fktn, Flvcr1, Fndc3b, Foxa3, Foxi3, Foxk1, Fras1, G2e3, Gab3, Gabrg3,
Galnt4, Gatc, Gins2, Glis3, Gm2a, Golga2, Golga7b, Gon4l, Gpr35, Grm7, Gstm2, Habp2, Hcn1, Hebp2, Hif1an, Hivep2, Hivep3, Hnrnpf, Hscb, Hsf1, Id2, Il20ra, INS, Ints11, Iqcg,
Irf4, Isg20l2, Islr2, Itpr3, Kcnf1, Kcnk7, Kif21b, Krt12, Krt82, Krtcap2, L3mbtl3, Lbr, Lhx2, Limk1, Lipt2, Lmnb1, LOC102288414, LOC730159, Lrfn2, Lrp12, Lrriq1, Lrrtm1, Ly96, Mafb, Map3k5,
Mcm4, Mdga2, Mid1, Mixl1, Mlf1, Mov10l1, Mphosph10, Msrb3, Myo9b, Nab1, Ndp, Nek7, Neto1, Nfam1, Nkain2, Nmnat1, Npr1, Nptx2, Npvf, Npy, Npy2r, Nr3c1, Nudt22, Nup107, Nwd1,
Odam, Orc2, Osbpl1a, Otof, P3h3, Pacsin3, Pag1, Pask, Pcdh7, Pcdha7, Pdlim5, Pdp1, Phf6, Pigm, Pkp2, Pkp3, Plbd2, Plk5, Pnma3, Polr2e, Polr2g, Pop5, Ppargc1b, Ppil1, Ppp1r15b,
Ppp3ca, Prdm10, Prkcq, Psmd8, Ptpn3, Pttg1ip, Pus3, Rab3ip, Rbfox1, Rbm44, Rbmx, Reln, Rev3l, Rfx3, Rgs4, Rnf19b, Rnf41, Rnft1, Rprm, Rtl5, Runx1, Runx3, S100a13, Sec24d, Sema3a,
Sephs2, Sergef, Setdb1, Shc4, Ska1, Slc17a7, Slc25a14, Gda, Slc35f3, Slc71a2, Slco1c1, SLCO6A1, Slurp1, Snrnp200, Socs6, Xdh, Spag6, Sphk2, Spock1, Srsf4, Ss18, Sst, Stim2, Stxbp5l, Sumo3,
Syt5, Tab2, Taf12, Tbc1d21, Tbk1, Tbl1x, Tbp, Tctn2, Tesk1, Tex28, Tgfb2, Thrb, Thsd7b, Tiam1, Ticam2, Tm2d2, Tmem114, Tmem41a, Tnfaip8, Tns4, Tomm34, Trat1, Trim11, Trio, Trip6,
Trp73, Trpc7, Tsen34, Tspyl5, Uhrf2, Usp36, Utp4, Vegfc, Vmac, Wdr54, Wdr82, Xkr8, Yipf3, Ythdc1, Zbtb7c, Zdhhc21, Zdhhc7, Zfp451, Zfp503, Zfp516, Zfp652, Zfp800, Zfp804a, Zic3, ZNF408

Gene list: substantia nigra compacta, m1 part
